regulation of blood pressure
Danio rerio, FishEnrichr library Phenotype GeneRIF Predicted zscore

Set type: genes predicted for the term from their co-expression with genes already linked to it

Genes (88):
ackr3b, actc2, acvrl1, ajuba, amotl2a, ascl1a, ascl1b, bmp10, cav3, cavin1b, cdh2, cdh5, cdkn1ca, cemip2, cmlc1, col18a1a, creb3l2, crip2, dbx1b, dla, dld, dtnba, dusp6, egfl7, flncb,
flt1, foxc1b, frem1b, gas6, gata5, gpib, heg1, hspb11, hspb7, itga5, jam3b, kcnh6a, lama5, lfng, lrrc39, mcamb, mdka, mef2ca, meis1b, msna, msrb3, mvp, myh10, myo18ab, myo1cb,
naca, neurog1, nkx2-5, notch1b, notch3, nppa, pard6gb, plod1a, popdc2, pou3f2b, ppp2r3a, prdm12b, rnf207b, rock2a, rpl22, rpl22l1, rpl36, rpl5a, rps19, slit3, smad1, smyd1b, socs3a, sox18, sox7,
spry4, tgfb2, tgfb3, tmsb4x, tnnt2a, tnnt3a, trpv4, vclb, vgll4b, wls, yap1, zeb1b, zeb2a
